Relations of Homo sapiens EIF4EBP2 in MSigDB transcription factor motif sets, through Pathway Commons

EIF4EBP2 has its expression controlled by FOXC1; FOXF2; FOXO1; FOXO4; FOXQ1; HNF1A; HNF4A; LEF1; PITX2; SOX5; SOX9.